microRNA set: cellular lipid catabolic process (GO:0044242)
Species: Homo sapiens
Database: miEAA, GO Annotations indirect mature

microRNAs (44):
- hsa-miR-1228-3p
- hsa-miR-124-3p
- hsa-miR-1273h-5p
- hsa-miR-149-3p
- hsa-miR-21-5p
- hsa-miR-2276-5p
- hsa-miR-30b-3p
- hsa-miR-30c-1-3p
- hsa-miR-30c-2-3p
- hsa-miR-3122
- hsa-miR-3183
- hsa-miR-34b-3p
- hsa-miR-3689a-3p
- hsa-miR-3689b-3p
- hsa-miR-3689c
- hsa-miR-383-3p
- hsa-miR-3913-5p
- hsa-miR-4279
- hsa-miR-450a-1-3p
- hsa-miR-4659a-3p
- hsa-miR-4659b-3p
- hsa-miR-4723-3p
- hsa-miR-4728-5p
- hsa-miR-541-3p
- hsa-miR-6089
- hsa-miR-6134
- hsa-miR-642a-5p
- hsa-miR-6513-5p
- hsa-miR-654-5p
- hsa-miR-6769b-3p
- hsa-miR-6779-5p
- hsa-miR-6780a-5p
- hsa-miR-6785-5p
- hsa-miR-6788-5p
- hsa-miR-6799-5p
- hsa-miR-6845-3p
- hsa-miR-6875-3p
- hsa-miR-6883-5p
- hsa-miR-6892-3p
- hsa-miR-7-5p
- hsa-miR-7106-5p
- hsa-miR-7110-3p
- hsa-miR-7111-3p
- hsa-miR-887-5p
